# regulation of mRNA metabolic process

Organism: Macaca mulatta
Source: Gene Ontology annotations
Aspect: biological process
Evidence codes: IEA electronic annotation

Any process that modulates the frequency, rate or extent of mRNA metabolic process.

Genes annotated directly (2):
- APOBEC1 (apolipoprotein B mRNA editing enzyme catalytic subunit 1): involved in, IEA
- PCBP4 (poly(rC) binding protein 4): involved in, IEA

Further genes annotated to more specific terms (236):
A0A1D5RGM0, A0A5F7ZPQ2, A0A5F8ABZ3, A1CF, ADARB2, AGO2, AHCYL1, ALKBH5, ANGEL2, APEX1, ARGLU1, ARID5A, AXIN2, BOLL, C1QBP, CAPRIN1, CARHSP1, CASC3, CCNL1, CCNL2, CDC73, CDK11, CDK9, CELF2, CELF3,
CELF4, CELF5, CELF6, CLP1, CNOT1, CNOT2, CNOT3, CNOT4, CNOT6, CNOT7, CNOT8, CPEB3, CSDC2, CSDE1, CSTF1, CSTF2, CSTF3, DAZL, DCP1A, DCP1B, DCP2, DCPS, DDX17, DDX5, DHX34,
DHX36, DHX9, DIS3L2, DND1, E2F1, EIF4A3, EIF4ENIF1, ELAVL1, ELAVL4, FAM76B, FASTK, FASTKD1, FASTKD2, FASTKD3, FASTKD4, FASTKD5, FBLL1, FMR1, FTO, FXR1, FXR2, GIGYF2, GTSF1, H1-2, H1-3,
HDAC7, HELZ, HNRNPA1, HNRNPAB, HNRNPD, HNRNPK, HNRNPL, HNRNPU, IGF2BP1, IGF2BP2, IGF2BP3, IKBKE, IWS1, JMJD6, KAT8, KHDRBS1, KHDRBS2, KHDRBS3, KHNYN, KHSRP, LARP1, LARP1B, LARP7, LOC100271729, LOC701413,
LOC713490, LRPPRC, MAPKAPK2, MEIOC, METTL14, METTL16, MOV10, MXRA7, MYD88, NANOS1, NANOS2, NANOS3, NBAS, NCBP1, NCBP2, NOCT, NOVA1, NOVA2, NPM1, NSRP1, NUP98, NYNRIN, PABPC1, PABPN1L, PAIP1,
PAN2, PAN3, PARN, PATL1, PATL2, PDE12, PIAS4, PIWIL1, PIWIL2, PKP1, PKP3, PLEKHN1, PNLDC1, PNPT1, PRDX6, PRR5L, PRRC2A, PTBP1, PTCD2, PUF60, PUM1, PUM2, QKI, RBFOX1, RBFOX2,
RBFOX3, RBM11, RBM15, RBM15B, RBM20, RBM23, RBM24, RBM25, RBM33, RBM39, RBM46, RBM47, RBM5, RBM7, RBM8A, RC3H1, RC3H2, REST, ROCK1, RPS6KB1, SAMD4A, SAMD4B, SAP18, SAP30BP, SENP1,
SLIRP, SNW1, SON, SRPK1, SRPK2, SRPK3, SRRM1, SRRM4, SRSF10, SRSF12, SRSF3, SRSF4, SRSF6, SRSF7, SRSF8, SRSF9, SYNCRIP, TARDBP, TENT4A, TENT5A, TENT5B, TENT5C, TENT5D, THRAP3, THUMPD2,
TIA1, TIAL1, TIRAP, TNRC6A, TNRC6B, TNRC6C, TOB1, TRA2B, TRAF2, TRAF3IP2, TRAF5, TRIM71, TTC5, TUT1, TUT4, TUT7, U2AF2, UPF1, UPF3A, VIM, VIP, WTAP, YTHDC1, YTHDF1, YTHDF2,
YTHDF3, ZBTB7A, ZC3H12A, ZC3H12B, ZC3H12C, ZC3H12D, ZC3H14, ZC3HAV1, ZFP36, ZFP36L1, ZFP36L2

Identifier: GO:1903311
Synonyms: regulation of mRNA metabolism
Parent terms: is a regulation of RNA metabolic process
Regulates: regulates mRNA metabolic process
Child terms with annotated genes: regulation of mRNA processing (97); regulation of mRNA catabolic process (152); regulation of mRNA modification (1); regulation of deadenylation-independent decapping of nuclear-transcribed mRNA (1); negative regulation of mRNA metabolic process (74); positive regulation of mRNA metabolic process (87)
